Organism: Homo sapiens
Source: DIANA-TarBase v9

Targets supported by CLASH (8):
CKB, FUS, GTF3C1, KIF1C, PKM, POLR2A, SETDB1, TARDBP

Targets supported by Chimeric fragments (1):
ATP2C1

Targets supported by HITS-CLIP (32):
- PGAP1 (post-GPI attachment to proteins inositol deacylase 1)
- UBN2 (ubinuclein 2)
- RPRD2 (regulation of nuclear pre-mRNA domain containing 2)
- KANSL3 (KAT8 regulatory NSL complex subunit 3)
- PCDH17 (protocadherin 17)
- NAT9 (N-acetyltransferase 9)
- ZDHHC3 (zDHHC palmitoyltransferase 3)
- RALBP1 (ralA binding protein 1)
- ATP6V0A1 (ATPase H+ transporting V0 subunit a1)
- LDB1 (LIM domain binding 1)
- TBR1 (T-box brain transcription factor 1)
- TMX2-CTNND1 (TMX2-CTNND1 readthrough (NMD candidate))
- COG5 (component of oligomeric golgi complex 5)
- SLC20A1 (solute carrier family 20 member 1)
- HCFC1 (host cell factor C1)
- SDC4 (syndecan 4)
- RANBP2 (RAN binding protein 2)
- NUDT15 (nudix hydrolase 15)
- UGT8 (UDP glycosyltransferase 8)
- PINK1 (PTEN induced kinase 1)
- KIF2A (kinesin family member 2A)
- AP1G1 (adaptor related protein complex 1 subunit gamma 1)
- PFKM (phosphofructokinase, muscle)
- ARFGAP2 (ARF GTPase activating protein 2)
- NTN4 (netrin 4)
- FBXO11 (F-box protein 11)
- CTNND1 (catenin delta 1)
- VARS1 (valyl-tRNA synthetase 1)
- ING3 (inhibitor of growth family member 3)
- FOXK2 (forkhead box K2)
- WLS (Wnt ligand secretion mediator)
- GRIA1 (glutamate ionotropic receptor AMPA type subunit 1)

Targets supported by Luciferase Reporter Assay (1):
- DKK2 (dickkopf Wnt signaling pathway inhibitor 2)

Targets supported by Luciferase Reporter Assay, Western Blot (2):
- SMAD4 (SMAD family member 4)
- SFRP1 (secreted frizzled related protein 1)

Targets supported by PAR-CLIP (109):
ACTR3, ACVR2B, AKIRIN2, ANKRD12, AP3M1, ARK2N, ARRDC3, BCL2, BNIP2, CARM1, CCND2, CDC16, CDC23, CFAP418, CLINT1, COMMD1, COPG1, COPS7A, CREBRF, CTNNA1, DAAM1, DDX39B, DDX43, DENND6A, DSE,
DTL, E2F3, EIF2AK4, EIF3A, EIF4B, EPN1, ETS1, ETV3, FRS2, GABPB1, GNB1, H3-3B, HBP1, HMGXB4, HNRNPA2B1, HNRNPDL, HNRNPK, IGF2R, KBTBD8, KDM6B, KPNB1, LACC1, LOC112694756, MBTD1, MED16,
MMS19, NAP1L1, NCAM1, NCKAP1, NUP210, PCBP2, PCF11, PDCD4, PDCL, PIP4K2C, PIP4P1, PLRG1, POLR2C, PREP, PSMA4, PTPN12, QRICH1, RAB11FIP2, RAB3GAP2, RAB9A, RAC1, RBM12, RELCH, RNF44, RPL11,
RUFY1, SAMD12, SCD, SEC22A, SERP1, SH3KBP1, SLBP, SNRPD1, SYNRG, TANC1, TGIF1, TMBIM6, TMEM123, TOM1L2, TPT1, TTC33, UBE2D3, UBE3C, UBQLN1, UHMK1, UNC13B, USP22, VLDLR, WASHC4, WDR76,
XPO1, YTHDF2, ZBTB34, ZBTB7A, ZDHHC6, ZMYM3, ZNF322, ZNF512, ZNF711

Targets supported by qCLASH (1):
RPL36A

microRNA: hsa-miR-1260b
